# familial isolated hypoparathyroidism 2

Organism: Rattus norvegicus
Source: Alliance of Genome Resources disease annotations
Evidence codes: IEA electronic annotation

A familial isolated hypoparathyroidism that has material basis in homozygous mutation in the glial cells missing transcription factor-2 GCM2 gene on chromosome 6p24. Some patients have been reported with heterozygous mutations in the GCM2 gene.

Associated genes (1):
- Gcm2 (glial cells missing transcription factor 2): implicated via orthology, IEA based on GCM2 (Hsa)

Identifier: DOID:0061151
Synonyms: FIH2
Parent terms: is a autosomal dominant disease; is a autosomal recessive disease; is a familial isolated hypoparathyroidism
